Phenotype: Elevated stool chloride content
Species: Homo sapiens
Database: Human Phenotype Ontology gene annotations
Description: Elevated amount of chloride in the stool.
Identifier: HP:0034470
Synonyms: Chloride high in stool; Elevations in faecal chloride concentration; Elevations in fecal chloride concentration
Parent terms: is a Abnormal stool composition

Genes with this phenotype in their diseases (2):
- SLC9A3 (solute carrier family 9 member A3): congenital secretory sodium diarrhea 8 (OMIM:616868, 7/7)
- SLC26A3 (solute carrier family 26 member 3): congenital secretory chloride diarrhea 1 (OMIM:214700, 2/2)
